Organism: Schizosaccharomyces pombe
Source: PomBase single-locus phenotype annotations

Genes whose perturbation gives this phenotype (2):
- mcp4 (protein Mcp4/Mug101): mcp4delta (deletion, microscopy) PMID:28011631
- tsp0 (tspO-like protein): tsp0delta (deletion, microscopy) PMID:30003614

Further genes annotated to more specific terms (1):
- acb1 (acyl-coenzyme A binding protein)

Phenotype: abnormal lipid droplet organization
A cellular process phenotype observed in the vegetative growth phase of the life cycle in which lipid droplet organization is abnormal. Lipid droplet organization results in the assembly, arrangement of constituent parts, or disassembly of a lipid droplet.
Identifier: FYPO:0000808
Synonyms: abnormal lipid droplet organisation; abnormal lipid droplet organization during vegetative growth; abnormal lipid particle organization
Parent terms: is a abnormal cellular component organization during vegetative growth
Child terms with annotated genes: decreased size and number of lipid droplets (1)
